# Smith-McCort dysplasia 2

Organism: Homo sapiens
Source: Alliance of Genome Resources disease annotations
Evidence codes: IAGP association of genotype and phenotype; IEA electronic annotation

A Smith-McCort dysplasia that is characterized by short trunk dwarfism with a barrel-shaped chest, rhizomelic limb shortening and that has material basis in homozygous or compound heterozygous mutation in the RAB33B gene on chromosome 4q31.

Associated genes (1):
- RAB33B (RAB33B, member RAS oncogene family): implicated, IAGP | implicated via orthology, IEA based on Rab33b (Mmu)

Identifier: DOID:0081271
Synonyms: SMC2
Parent terms: is a Smith-McCort dysplasia
